# hsa04740 Olfactory transduction

Organism: Homo sapiens
Source: miEAA, miRWalk Pathways mature

microRNAs (43):
- hsa-miR-320a-3p
- hsa-miR-331-3p
- hsa-miR-149-5p
- hsa-miR-99a-5p
- hsa-miR-9-5p
- hsa-miR-16-5p
- hsa-miR-375-3p
- hsa-miR-186-5p
- hsa-miR-615-3p
- hsa-miR-598-3p
- hsa-miR-92b-3p
- hsa-miR-146b-5p
- hsa-miR-26b-5p
- hsa-miR-365a-3p
- hsa-miR-7-5p
- hsa-miR-93-5p
- hsa-miR-192-5p
- hsa-miR-1303
- hsa-miR-330-5p
- hsa-miR-219a-5p
- hsa-miR-148b-3p
- hsa-miR-335-5p
- hsa-let-7e-5p
- hsa-miR-10a-5p
- hsa-miR-484
- hsa-miR-148a-3p
- hsa-miR-1296-5p
- hsa-miR-196b-5p
- hsa-miR-1301-3p
- hsa-miR-27b-3p
- hsa-miR-125b-5p
- hsa-miR-877-5p
- hsa-miR-22-3p
- hsa-let-7b-5p
- hsa-miR-19b-3p
- hsa-miR-1-3p
- hsa-miR-339-5p
- hsa-miR-128-3p
- hsa-miR-124-3p
- hsa-let-7a-5p
- hsa-miR-744-5p
- hsa-miR-106b-5p
- hsa-miR-181a-5p
